Transcription factor: HNF4A (hepatocyte nuclear factor 4 alpha)
Species: Homo sapiens
Database: ChEA3 tissue library, upper GI
Content: genes co-expressed with the factor in samples of this tissue

Co-expressed genes (300):
NKX6-3, MUC3A, CLDN2, CLCA1, MEP1A, MOGAT2, CDHR5, DMBT1, ISX, PDX1, SI, MUC13, GJB1, BTNL3, CDH17, APOA1, MYO1A, ENPP7, SLC6A19, OTC, APOC3, TMEM82, ANPEP, APOA4, FZD5,
KIF12, KCNK16, UNC5CL, ACE2, GIP, GPA33, AOC1, RBP2, VIL1, MTTP, NR1I2, TSPAN8, TM4SF5, NHERF4, ALDOB, UGT2A3, EPS8L3, SLC15A1, ERICH4, DDC, CFTR, CHGA, SLC39A5, ONECUT2, CLIC5,
FABP1, PLA2G12B, NR1H4, C2orf72, HPN, SLC2A2, GOLM1, APOBEC1, SOAT2, PLEKHH1, CTSE, ABCG8, SLC44A4, IHH, CPS1, ADH1C, HNF1A, ALPI, MAMDC4, SPDEF, MYO15B, USH1C, CLRN3, CGN, MYO7B,
VSIG2, HABP2, PBLD, SEMA4G, FEV, TMEM63A, SLC5A9, AQP12B, RP11-407N17.3, CFI, LGALS4, HGD, FCAMR, GATA4, VILL, MISP, INS, HMX3, CDHR2, AQP10, ATP2A3, ITLN1, HKDC1, CTD-2182N23.1, ACE,
SMYD1, MTMR11, MTND4P20, ACTG2, RPS15AP40, MUC17, BX842568.4, ANXA10, ANXA4, MUC5AC, CDX2, RGS17P1, SULT1C2, SPCS2P1, TM4SF20, PTPRH, LENG8, ADRA2A, FOXP4, MGAM2, SIK3, B3GNT7, LYZ, SEMA3B, RAB17,
TNFRSF14, MYH14, PIK3C2B, SLC4A4, CLDN18, AMN, SLC7A7, LCT, BAIAP2L2, RP11-40A7.2, BCAS1, CYSTM1, SPATA32, ANXA13, SPANXN3, ADGRA2, ACSL5, MICAL1, ABCC3, TCEA3, EPCAM, CYP2W1, SRRM2, PNMT, IGSF9,
SEL1L3, COL27A1, TEP1, FOLR1, ADAMDEC1, P2RX1, OLFM4, PFKL, GMDS, RP11-14C10.2, MMP15, MYRF, UNC93A, ADGRG7, PRR15L, CLU, C11orf86, CRACR2B, AFM, STARD10, AP1G2, IL2RG, TRIM15, TRAK1, FRAS1,
MLN, LLGL2, VIPR1, H2AC19, DHRS11, AQP12A, SPTSSB, SPINK1, LTK, TPD52, TMC4, ZNF511-PRAP1, DDAH1, GAK, HMG20A, TRIM31, CHP2, HID1, RPS16P9, SMPD3, ITM2C, GUCA2B, CDX1, ATP8B1, MLLT6,
CTSA, TOM1L1, GPR35, TRIM40, CARNS1, CREB3L3, GBA2, CYP2S1, PI4KAP1, FOXA3, SOWAHA, SMIM24, TLE2, MUC1, WDR6, ACVR1C, CAPN8, PRDM16, B3GNT3, RP11-618P17.4, CDC50A, EMID1, DAPK1, ERN2, CTD-2537I9.19,
GSTA2, GCNT1, FER1L6, SIPA1L3, GDF15, GATA6, MUC6, BTNL8, HMOX1, MYORG, PIGR, ITPR3, LAMTOR1, NOTUM, SLC5A1, RNF128, AC234582.2, LGALS2, FOLH1, CASR, RASGEF1A, KEL, SELENOP, SHROOM3, NPC1L1,
HEPH, GSTK1, RP5-1187M17.10, BAHCC1, GDPD2, ELF3, CD68, NPY4R, PNCK, SERINC2, PGCKA1, ERGIC1, GALNT6, FMOD, PHGR1, ADCY6, ETNK1, TSPAN15, TBC1D3C, HMGCS2, A4GNT, RPS3P6, PLS1, RP11-48O20.5, EPN1,
HLA-DRB5, PDE8A, RASSF6, SLC68A2P, SNRNP70, SH3RF2, SLC39A14, TMPRSS2, TFF1, GUCY1B2, ERBB3, AC005086.1, KIF13B, CXorf49, CXorf49B, PKLR, ACER2, SLC17A9, SLC28A2, GALNT12, SPATA13, NR0B2, FAHD1, NR5A2, PBX2
